GO term: positive regulation of tumor necrosis factor (ligand) superfamily member 11 production
Species: Macaca mulatta
Database: Gene Ontology annotations
Description: Any process that activates or increases the frequency, rate or extent of tumor necrosis factor (ligand) superfamily member 11 production.
Identifier: GO:2000309
Synonyms: positive regulation of RANKL production; positive regulation of TNFSF11 production
Parent terms: is a positive regulation of tumor necrosis factor superfamily cytokine production; is a regulation of tumor necrosis factor (ligand) superfamily member 11 production
Regulates: positively regulates tumor necrosis factor (ligand) superfamily member 11 production
Aspect: biological process
Evidence codes: IEA electronic annotation

Genes annotated directly (1):
- IFNG (interferon gamma): involved in, IEA
